Set: MEF2A target genes and STAT3 DEGs
Species: Homo sapiens
Database: Enrichr library Enrichr Users Contributed Lists 2020
Set type: gene lists contributed by users
Resource: https://maayanlab.cloud/Enrichr

Genes (10):
- RND1 (Rho family GTPase 1)
- ZNFX1 (zinc finger NFX1-type containing 1)
- GBP5 (guanylate binding protein 5)
- STAT1 (signal transducer and activator of transcription 1)
- TNFAIP3 (TNF alpha induced protein 3)
- TRIM47 (tripartite motif containing 47)
- TESC (tescalcin)
- GRTP1 (growth hormone regulated TBC protein 1)
- IRF2 (interferon regulatory factor 2)
- CSF1 (colony stimulating factor 1)
